GO term: positive regulation of pyrimidine-containing compound salvage
Species: Schizosaccharomyces pombe
Database: Gene Ontology annotations
Description: Any process that activates or increases the frequency, rate or extent of pyrimidine-containing compound salvage.
Identifier: GO:1903931
Synonyms: up regulation of pyrimidine-containing compound salvage; up-regulation of pyrimidine-containing compound salvage; upregulation of pyrimidine-containing compound salvage
Parent terms: is a positive regulation of biosynthetic process; is a regulation of pyrimidine-containing compound salvage
Regulates: positively regulates pyrimidine-containing compound salvage
Aspect: biological process
Evidence codes: IMP mutant phenotype

Genes annotated directly (2):
- toe2 (protein toe2): involved in, IMP PMID:23695302
- toe1 (protein toe1): involved in, IMP PMID:23695302
